# Acetate iModulon

Organism: Escherichia coli K-12 MG1655
Source: iModulonDB, dataset precise1k
Method: independent component analysis of an RNA expression compendium
Expression variance explained: 0.62%

Member genes:
- aldA (b1415): aldehyde dehydrogenase A [Energy production and conversion]
- mokB (b1420): putative regulatory protein MokB
- dicB (b1575): cell division inhibition protein DicB
- mqo (b2210): malate:quinone oxidoreductase [Energy production and conversion]
- actP (b4067): acetate/glycolate:cation symporter [Inorganic ion transport and metabolism]
- yjcH (b4068): conserved inner membrane protein YjcH [Function unknown]
- acs (b4069): acetyl-CoA synthetase (AMP-forming) [Nucleotide transport and metabolism]

Function: Acetate uptake and catabolism; aldehyde catabolism; acetate/ethanol detoxification at stationary phase
Category: Uncharacterized
